GO term: integrin alpha6-beta4 complex
Species: Xenopus tropicalis
Database: Gene Ontology annotations
Description: An integrin complex that comprises one alpha6 subunit and one beta4 subunit.
Identifier: GO:0034676
Synonyms: alpha6-beta4 integrin complex
Parent terms: is a integrin complex
Aspect: cellular component
Evidence codes: IBA biological aspect of ancestor

Genes annotated directly (1):
- itga6 (integrin subunit alpha 6): part of, IBA
